MP_ABNORMAL_HEMOSTASIS
Mus musculus, MSigDB 2026.2.Mm, Mammalian Phenotype Ontology

any anomaly in the spontaneous arrest of bleeding from vessels carrying blood under pressure or the arrest of circulation to an organ or part

Exact source: MP:0009676

Members (240):
Fshr, Gsn, Proc, Serpinf2, Slfn14, Smad6, Sptb, Apoe, Selp, Septin5, Hps1, Etv6, Tec, Fermt3, Abca1, C3, Ly6a, Babam1, Myh9, Vtn, F7, F9, Slc9a8, Pld1, Pdgfrb,
E2f3, Hps5, Cd59b, Papss2, Tbxa2r, C4b, Mcpt4, Galnt1, Cd151, Plau, F2rl2, Wdr1, P2ry12, Fga, Mink1, Nos2, Fads2, Hmox1, Cd40, Hps4, Mxra7, Clec1b, Svil, Runx1, Pik3cg,
F2rl3, Plcg2, Slpi, Mgat2, Arhgef3, Bmal1, F11, Sema3a, Pdlim1, Golm1, Gpx1, Fgg, Treml1, Adtrp, Bloc1s4, Rabggta, Cd40lg, Anxa2, Agbl4, Tusc2, Pik3cd, Mpig6b, Cpb2, Dtnbp1, Unc13d,
Mitf, Fcer1g, Dock7, Adamts13, Inpp5d, Foxp3, Serpind1, Lat, Mgat4b, Slc7a11, Itgb3, Pf4, Fbn1, Cfh, Sult1e1, Tspan18, St3gal2, Gnaq, F13a1, Spta1, Cd36, Bak1, Myh6, Tpm4, Mertk,
Ptpn9, Lnpk, Rasgrp2, Entpd1, Bloc1s5, Fundc2, Gas2l3, Thbs2, Tgfb1, Scube1, Rhbdf1, Bloc1s6, Gp6, Ptgs2, Abca5, Gp5, Sell, Tfpi, Thbd, Pex1, Clic1, Fbln5, Tyrp1, Flna, Abcg5,
Ptgir, Notch3, Capn1, Vkorc1, Lyst, Gp1ba, Rasa3, Plg, Fgl2, Orai1, Emilin2, Vwf, Ctsd, Pear1, Mmrn1, Rnase1, Ccr3, Ptger3, Pros1, F8, Ackr3, Mir1a-2, P3h2, Fcer1a, Vps33a,
Klkb1, Sting1, Ptgs1, Tubb1, Grip1, Itgb1, Ahr, App, Stx8, Epcam, Ranbp10, F5, Mpl, Anxa7, Rap1b, Or2l13b, Plek, Prdx6, Thop1, F13b, Asgr1, Prkcq, Pttg1, Nt5e, Itga2,
Gnaz, Gata3, Selplg, Gucy1b1, Ank1, Gdf15, F10, Hrg, Yod1, Rgs18, Gp1bb, Mfng, Adora2a, Ppp1r13l, Serpinc1, Serpina10, St3gal4, F12, Vamp8, Emilin1, Gas6, Adam17, Nexn, Tbxas1, Vasp,
Hps3, Rab27b, Pik3c2a, Nbeal2, Ap3b1, F2, Zfp385a, Gucy1a1, Tmem163, P2ry1, Stxbp5l, Nos3, Pdlim7, Procr, Tbp, Rab27a, Ap3d1, Jup, Akip1, F3, Gpx3, Stim1, Alox12, Pik3cb, Gata1,
Kng1, Txnip, Mfap2, Ache, Plat, Cd47, Wrn, Lcp2, Kit, Ano6, Vamp3, Bcl2l1, Trex1, Itga2b, Proz
